Organism: Homo sapiens
Source: Harmonizome dataset CTD Gene-Chemical Interactions
Set type: chemical
Association: gene-chemical associations by manual literature curation
Measurement: association by literature curation

Genes (29):
AHR AKT1 AR ARNT CASP3 CDH1 CTNNB1 CYP1A1 CYP1B1 EGFR ESR1 ESR2 GSK3B HDAC6 KRT7 LEF1 PPARA PPARG RXRA RXRB RXRG SHBG SRC TCF4 TFAP2A
THY1 TNF VEGFA VIM

Set: butylbenzyl phthalate
A 2-hydroxyisophthalic acid that has formula C19H20O4. (Chemical Entities of Biological Interest Ontology, CHEBI_34595)
Link: http://ctdbase.org/detail.go?type=chem&acc=C027561
